# proline-tRNA ligase activity

Organism: Candida dubliniensis CD36
Source: Gene Ontology annotations
Aspect: molecular function
Evidence codes: IEA electronic annotation

Catalysis of the reaction: ATP + L-proline + tRNA(Pro) = AMP + diphosphate + L-prolyl-tRNA(Pro).

Genes annotated directly (1):
- PRS (putative proline--tRNA ligase): enables, IEA

Identifier: GO:0004827
Synonyms: prolyl-tRNA synthetase activity
Parent terms: is a aminoacyl-tRNA ligase activity
